Flurazepam monohydrochloride
Homo sapiens, DSigDB

Evidence: approved drug, PubChem bioassay activity

Targets (16):
- GABRA5 (gamma-aminobutyric acid type A receptor subunit alpha5)
- GABRB3 (gamma-aminobutyric acid type A receptor subunit beta3)
- GABRG2 (gamma-aminobutyric acid type A receptor subunit gamma2)
- GABRB1 (gamma-aminobutyric acid type A receptor subunit beta1)
- GABRA3 (gamma-aminobutyric acid type A receptor subunit alpha3)
- GABRG1 (gamma-aminobutyric acid type A receptor subunit gamma1)
- GABRG3 (gamma-aminobutyric acid type A receptor subunit gamma3)
- GABRA1 (gamma-aminobutyric acid type A receptor subunit alpha1)
- GABRA4 (gamma-aminobutyric acid type A receptor subunit alpha4)
- GABRA6 (gamma-aminobutyric acid type A receptor subunit alpha6)
- GABRQ (gamma-aminobutyric acid type A receptor subunit theta)
- GABRP (gamma-aminobutyric acid type A receptor subunit pi)
- GABRD (gamma-aminobutyric acid type A receptor subunit delta)
- GABRB2 (gamma-aminobutyric acid type A receptor subunit beta2)
- GABRA2 (gamma-aminobutyric acid type A receptor subunit alpha2)
- GABRE (gamma-aminobutyric acid type A receptor subunit epsilon)
